Organism: Caenorhabditis elegans
Source: WormBase anatomy annotations (part 2 of 2)

Genes expressed here: enriched, WBPaper00050344, continued:
sax-3, R102.1, lys-8, wshc-2, nssp-37, F33G12.6, frpr-8, T01C1.4, F46G11.4, hpo-18, hlh-30, eri-7, C43C3.4, cif-1, sro-1, F28C1.3, srdf-2.2, gei-4, T23F2.3, sup-1, clp-9, swt-3, C44B11.6, C06C3.10, mrp-1,
F54B11.14, dnj-15, tra-4, haf-6, F20G2.3, ubc-3, apa-2, gcy-28, Y40C5A.4, abhd-14, M04F3.4, C02E7.7, K10C9.1, R07A4.2, ilys-4, Y92H12BL.5, Y43F8B.22, F56B3.11, gcy-18, mbk-2, lin-33, msa-1, oxy-5, K09F6.10, tub-2,
T28C6.8, swt-7, T18D3.9, mrpl-55, spc-1, rps-16, ugt-23, B0334.13, C29F9.2, nspc-14, fbxa-79, erh-1, dock-11, hsp-16.20, K04B12.2, parg-1, C39D10.8, nssp-2, kbp-4, gtf-2H5, tbc-8, arx-5, ccep-97, lact-8, etc-1,
ZC239.16, nlp-35, lrp-2, C01B10.3, zig-3, F48F5.6, rad-23, mrps-21, dap-1, inx-19, rabr-1, ugt-66, F41H10.4, skr-19, taf-2, spcs-1, sdc-1, mrps-14, klp-3, lin-8, kin-20, C25H3.17, T15B7.10, blos-8, daf-4,
ZC132.3, nape-2, C05E11.3, sec-16A.2, Y119D3B.21, lin-52, cnx-1, ndrr-1, F56H9.2, Y51H7BR.4, nhr-159, svh-1, rpl-34, pinn-4, F26E4.3, M7.8, dlc-1, F18E3.13, C05D12.7, dph-7, C08F8.9, F23F12.12, tbca-1, rpl-35, K02E2.11,
cdc-42, myrf-2, nlp-34, hacd-1, H23N18.5, usp-4, Y58A7A.3, tasp-1, prx-2, W09G12.9, vsra-1, nekl-2, unc-108, K09F6.6, chil-13, H10E21.5, rpl-36A, T16G1.4, C18B2.5, CD4.8, unc-115, ilys-2, ZK353.10, dhp-1, glb-6,
serp-1.1, F08G12.1, krr-1, ZK792.1, T23B3.2, sue-1, pho-1, anc-1, F55H12.2, rho-1, D2021.4, egl-47, W04C9.2, Y17G9B.2, C07H6.2, F37F2.2, sur-6, xbp-1, gcy-35, F34H10.3, rgs-2, C17G10.7, rpl-22, kqt-1, teg-4,
glrx-22, F49C5.11, dyc-1, F16A11.9, F12A10.6, T19D12.2, pho-9, rig-3, F54F7.10, hmg-11, lnp-1, gcy-8, sec-24.1, rps-15, efl-3, H11E01.3, F41B4.3, pals-19, arc-1, rps-29, C44B7.7, gst-39, ltd-1, C09E9.1, cox-6B,
K10B2.4, lin-15B, K02D10.8, W01A8.6, ifas-1, let-607, ugt-33, nhr-106, ncs-3, F32D8.15, dop-1, idha-1, lin-45, mtd-1, M02G9.4, cwp-5, pfd-2, taco-1, ncs-4, inx-7, apl-1, T23F2.5, npr-7, T11F8.12, Y45G5AM.9,
E01B7.2, F09C6.3, mrps-5, acox-1.3, clec-80, T19C3.3, M05D6.5, max-2, epn-1, ND5, irk-3, fbxa-31, gpx-2, T19D12.6, his-47, nssp-18, edc-3, ctc-3, Y48G8AL.12, maco-1, T05C1.2, gda-2, prdx-6, cyp-13A5, azin-1,
depd-5, F17C11.4, C35A5.11, K02G10.5, ubl-5, ned-8, unc-13, oac-14, cogc-8, C46G7.1, clp-7, C33A11.2, eak-4, his-37, cpna-5, M57.2, K11H12.1, T04C12.11, nhr-68, F09F3.14, akt-1, Y39B6A.34, moa-2, Y69H2.1, exc-9,
F26E4.2, C24H10.3, F29G6.1, F49C12.11, eif-2alpha, fau-1, nssp-61, spsb-1, M04C9.4, F18A11.3, lrch-1, Y45G5AM.4, smu-1, F33G12.7, T23B12.6, tyra-3, F53A9.7, cst-2, hic-1, F44F1.4, ntl-4, kal-1, exos-4.2, K10C3.4, F25G6.1,
cyy-1, cya-2, R08A2.7, snt-2, gsp-2, snt-7, agr-1, apm-1, lin-15A, gbb-2, C53H9.3, ptc-1, lec-6, Y92H12A.2, nssp-90, eri-1, C30G4.4, Y48A6B.3, mel-26, F49H12.3, Y53G8AR.9, flp-4, F23D12.3, arrd-14, K09E9.12,
F17A9.4, his-45, B0207.10, gpd-2, jmjd-5, inpp-1, unc-70, K10H10.6, gldi-3, T19C3.4, emre-1, rbpl-1, Y32H12A.8, exo-3, vab-2, rab-39, C50E3.6, casy-1, fkb-8, D1053.3, ugt-25, Y41E3.22, W09G3.8, F11C1.1, dad-1,
cfap-36, rab-14, nhr-62, gst-43, C26B9.6, rps-25, F46A8.7, F56C4.4, C31H5.4, nadk-2, nhr-268, F11F1.1, sap-140, kcnl-3, nex-1, nhr-130, slrp-1, pfd-4, F20D6.8, Y54G2A.52, pab-2, frpr-9, ragc-1, nssp-50, cisd-3.1,
frpr-7, lin-59, Y69A2AR.25, chp-1, rpl-31, gst-33, T23G5.3, F47F2.1, C46F11.6, mtp-18, cdr-4, F19B2.6, glb-17, acy-1, F13E6.2, unc-40, his-30, F02C12.2, cyld-1, C07B5.8, far-8, rcan-1, C06A12.3, F55C10.5, rplp-2.2,
dnj-7, C13F10.1, F13B12.2, rnh-1.3, cars-1, K03B8.6, F28C10.3, B0457.6, F59D12.3, srd-70, cca-1, M02D8.7, nhr-203, Y56A3A.31, unc-45, his-33, F31D4.8, rsf-1, ttyh-1, tin-9.1, C01B10.11, glrx-10, kri-1, marc-5, nlp-80,
ubr-1, oac-1, W05F2.7, hrdl-1, sftb-1, ZK1290.13, ptr-1, F39H12.3, gldi-2, kgb-1, mrpl-53, M106.7, dyf-6, cla-1, C16C2.4, affl-2, D1007.15, ymel-1, cuc-1, spat-3, acbp-3, tftc-3, ima-1, fut-8, rnh-1.0,
glb-27, C18F10.7, npr-12, Y47G6A.30, Y55B1BR.7, lgl-1, smo-1, F18E3.11, F22E5.11, mom-4, Y22D7AL.10, W03G11.4, pxl-1, rpoa-12, nhr-102, set-15, K07D4.4, F53F8.6, fbxa-60, ipgm-1, T20B3.14, vps-32.1, fat-3, nhr-56, K10B3.1,
Y19D2B.1, gyf-1, F09C8.2, srg-64, rps-17, hum-8, ctl-1, Y50C1A.2, nhr-283, ifd-2, F44A6.3, upp-1, pfd-5, col-61, ntc-1, cox-17, B0205.1, mec-18, unc-105, nhr-38, sumv-1, tiam-1, C25F9.14, jkk-1, F16F9.4,
irld-34, lbp-5, mec-2, sqd-1, mop-25.1, nhr-120, his-63, T13F2.4, ZK632.9, dcp-66, F37B4.10, T19A6.1, T05A8.8, npr-37, cytb-5.2, R06C1.4, F13H10.6, fhod-1, gpcp-2, egrh-1, svop-1, srr-4, T27E4.1, R10E8.10, C14H10.2,
dgk-2, cal-4, K11H12.7, wwp-1, F47B8.2, C34C6.10, cest-8, lin-28, apb-3, F08G12.3, aipr-1, Y39G8B.9, maea-1, T09B4.8, C28C12.11, odr-2, E02C12.10, pqm-1, lin-13, ZC487.1, mak-1, ins-6, let-19, K09F6.9, eak-7,
clhm-1, K07A1.3, xpa-1, nlp-55, hex-2, ZK154.6, ttr-6, ven-1, F59B10.3, nhx-4, unc-53, W02F12.8, nssp-76, F16H6.7, F48A11.4, tmem-138, glr-4, trf-2, K09C4.5, K12H4.5, F55A11.6, pqn-21, Y37E11B.7, idpp-8, K02D10.1,
C25G4.2, nssp-44, abhd-5.1, sma-2, ndub-7, rbr-2, ZK512.11

Genes expressed here: enriched, WBPaper00050344; WBPaper00061340; WBPaper00065841 (17):
- sulp-1 (STAS domain-containing protein)
- sox-4 (Sex-determining region Y protein)
- F44G4.7 (uncharacterized protein)
- F41E7.9 (RING-type domain-containing protein)
- nimk-1 (non-specific serine/threonine protein kinase)
- T24C4.3 (Protein DPCD)
- R01E6.7 (DUF19 domain-containing protein)
- F18E9.1 (ELM2 domain-containing protein)
- bbs-2 (BBSome complex member bbs-2)
- Y43F8C.11 (G_PROTEIN_RECEP_F1_2 domain-containing protein)
- arl-13 (ADP-ribosylation factor-like protein 13B)
- C05C9.2 (uncharacterized protein)
- F59B10.2 (uncharacterized protein)
- T13C2.7 (uncharacterized protein)
- C38C3.6 (Transmembrane gamma-carboxyglutamic acid protein 1;uncharacterized protein)
- F10E9.1 (uncharacterized protein)
- maph-9 (Protein maph-9)

Genes expressed here: enriched, WBPaper00050344; WBPaper00061340 (70):
- ric-4 (Synaptosomal-associated protein)
- mks-2 (MecKel-Gruber Syndrome (MKS) homolog)
- ift-139 (Tetratricopeptide repeat protein 21 homolog)
- bbs-8 (Tetratricopeptide repeat protein 8)
- C27A2.8 (Protein sleepless)
- ccep-290 (uncharacterized protein)
- mks-6 (C2 domain-containing protein)
- lgc-20 (Neurotransmitter-gated ion-channel ligand-binding domain-containing protein)
- F22H10.6 (HSF_DOMAIN domain-containing protein)
- bbs-5 (BBSome complex member bbs-5)
- ceph-41 (Rhodanese domain-containing protein)
- M117.1 (Major facilitator superfamily (MFS) profile domain-containing protein)
- nssp-16 (Neuropeptide-Like Protein)
- T02E1.8 (Ovule protein;uncharacterized protein)
- K04F10.2 (Protein KATNIP homolog)
- xbx-1 (Cytoplasmic dynein 2 light intermediate chain 1)
- ZC13.2 (uncharacterized protein)
- tpan-1 (Antitoxin)
- ZK813.5 (G-protein coupled receptors family 1 profile domain-containing protein)
- wrt-3 (Warthog protein 3)
- che-2 (WD_REPEATS_REGION domain-containing protein)
- K06A4.2 (uncharacterized protein)
- ZK682.7 (uncharacterized protein)
- Y53F4B.20 (Aminopeptidase)
- tub-1 (Tubby protein homolog 1)
- nrsn-1 (uncharacterized protein)
- unc-119 (Protein unc-119)
- anoh-1 (Anoctamin)
- F11E6.10 (uncharacterized protein)
- F37C12.14 (Ovule protein)
- sre-1 (Serpentine receptor class epsilon-1)
- talp-3 (TALPid3 (TALPID3) functional homolog)
- rab-28 (Ras-related protein Rab-28)
- dyf-1 (Tetratricopeptide repeat protein 30 homolog)
- nssp-38 (DUF7773 domain-containing protein)
- osm-5 (Intraflagellar transport protein 88 homolog)
- H41C03.3 (uncharacterized protein)
- nssp-86 (neuronal small secreted protein)
- nhr-258 (Nuclear Hormone Receptor family)
- dyf-19 (Fas-binding factor 1 C-terminal domain-containing protein)
- T03G11.10 (DUF19 domain-containing protein)
- nssp-12 (Neuropeptide-Like Protein)
- cdkl-1 (Cyclin-dependent kinase-like 1;cyclin-dependent kinase)
- daf-19 (RFX-like transcription factor daf-19)
- rab-3 (Ras-related protein Rab-3)
- F53B1.3 (Conserved plasma membrane protein)
- pdl-1 (Phosphodiesterase delta-like protein)
- osm-12 (BBSome complex member bbs-7)
- lntl-1 (LIN-24 (Twenty-four) Like)
- F36H9.7 (UPAR/Ly6 domain-containing protein)
- flp-26 (GGAGEPLAFSPDMLSLRF-amide)
- W05H12.1 (Activin_recp domain-containing protein)
- osm-1 (Intraflagellar transport protein osm-1)
- tmem-145 (GPR180/TMEM145 transmembrane domain-containing protein)
- R05D7.3 (Transmembrane protein 200C;uncharacterized protein)
- che-13 (Intraflagellar transport protein che-13)
- F48E8.8 (Hsp20/alpha crystallin family protein)
- nlp-21 (Neuropeptide-Like Protein)
- R07E5.17 (uncharacterized protein)
- tmem-218 (uncharacterized protein)
- ida-1 (Receptor-type tyrosine-protein phosphatase-like ida-1)
- znf-474 (C2HC/C3H-type domain-containing protein)
- C05G5.3 (Matrix-remodeling-associated protein 7 helical domain-containing protein)
- R01H2.7 (Calsyntenin-1-like)
- dgk-5 (Diacylglycerol kinase;Putative diacylglycerol kinase K06A1.6)
- F59B8.1 (Daxx;SPX domain-containing protein;uncharacterized protein)
- hsp-16.41 (Heat shock protein Hsp-16.41)
- nrx-1 (Neurexin-3-beta)
- F55D10.4 (G_PROTEIN_RECEP_F1_2 domain-containing protein)
- ifta-1 (Anaphase-promoting complex subunit 4-like WD40 domain-containing protein)

Genes expressed here: enriched, WBPaper00050344; WBPaper00065841 (50):
B0310.3, bra-1, C04F6.7, C07C7.1, C09E7.10, C12D8.9, C25B8.8, C31H2.3, clc-24, dmsr-9, F20A1.4, F20D12.7, F23D12.1, F30H5.5, F31A3.3, F32B4.1, F47E1.1, F57C7.4, F58F9.1, fkh-10, fut-1, glb-11, glb-23, grl-14, itr-1,
K10D6.4, mrp-7, nhr-167, nhr-215, nhr-230, nhr-9, nlp-69, npr-31, npr-44, nssp-80, ntr-1, nyn-3, scd-2, sre-14, srf-5, srt-53, srxa-5, T05C12.8, ttr-44, twk-14, Y48G8AR.2, Y62H9A.11, ZK185.2, ZK418.11, ZK994.6

Genes expressed here: enriched, WBPaper00050344; WBPaper00061651; WBPaper00065841 (31):
M6.4 C08E8.5 W05E10.2 ins-3 swm-1 che-12 F02E11.7 B0294.1 droe-4 rege-1 H35N09.1 F16B4.2 ins-21 F54D1.1 ins-18 R10H10.4 ins-4 sre-4 C36B7.3 daf-28 icmt-1 C48B4.3 C08E8.6 ins-14 nssp-39
C08E8.9 npr-34 nlp-59 Y51A2B.8 C25E10.17 F19C7.8

Genes expressed here: enriched, WBPaper00050344; WBPaper00061651 (31):
F19B10.13, guk-1, egl-30, rab-10, mcp-1, kvs-2, nlp-8, ins-30, nlp-91, rga-6, ldh-1, rfip-1, K02F2.5, nlp-50, unc-43, pgal-1, dmd-4, W01B11.6, nhr-100, his-41, ZC443.4, ZK121.2, C25E10.8, nssp-13, rpl-27,
R02F2.1, nhr-105, ptp-4A2, Y41E3.7, cepr-104.2, his-35

Genes expressed here: enriched, WBPaper00050344; WBPaper00061340; WBPaper00061651 (10):
nlp-47, C35E7.11, ifta-2, sbt-1, rbf-1, nssp-51, pghm-1, F58B4.6, flp-16, E02A10.3

Genes expressed here: enriched, WBPaper00061340 (118):
- sri-47 (Serpentine Receptor, class T)
- lipl-8 (Lipase)
- uba-1 (E1 ubiquitin-activating enzyme)
- klp-13 (Kinesin-like protein)
- C18D11.7 (BTB domain-containing protein)
- B0024.15 (Hexosyltransferase)
- F46B6.9 (uncharacterized protein)
- gasr-8 (uncharacterized protein)
- ceh-90 (Homeobox domain-containing protein)
- C35D10.12 (Methyltransferase type 11 domain-containing protein)
- lact-4 (Beta-lactamase-related domain-containing protein)
- tctn-1 (Tectonic domain-containing protein)
- frpr-13 (G-protein coupled receptors family 1 profile domain-containing protein)
- spe-29 (uncharacterized protein)
- Y113G7A.14 (uncharacterized protein)
- pgp-2 (ABC-type xenobiotic transporter)
- C50D2.6 (CPG4 domain-containing protein)
- C45G7.4 (RING-type domain-containing protein)
- T27E4.7 (Ovule protein)
- ift-20 (Intraflagellar transport protein 20 homolog)
- ZC132.11 (Serpentine Receptor, class Z)
- C16C10.9 (uncharacterized protein)
- lact-1 (Beta-lactamase-related domain-containing protein)
- sri-40 (Serpentine Receptor, class I)
- pkc-2 (Protein kinase C;Protein kinase C-like 2)
- Y48C3A.5 (Serine-rich adhesin for platelets;uncharacterized protein)
- W10G6.6 (Poly-beta-1,6-N-acetyl-D-glucosamine biosynthesis protein PgaD)
- zchc-1A (Zinc finger C2HC domain-containing protein zchc-1A)
- ptr-10 (SSD domain-containing protein)
- dyf-5 (Serine/threonine-protein kinase dyf-5)
- dgk-3 (putative diacylglycerol kinase 3)
- gcy-6 (Receptor-type guanylate cyclase gcy-6)
- C04A11.2 (uncharacterized protein)
- C17E4.19 (uncharacterized protein)
- K05B2.2 (RAB6-interacting golgin;Ras-associating domain-containing protein)
- fbxc-53 (F-box C protein)
- nhr-197 (Nuclear hormone receptor family member nhr-197)
- glb-14 (Globin domain-containing protein)
- F38B2.2 (uncharacterized protein)
- W04A4.6 (NFACT-R_1 domain-containing protein)
- mksr-1 (B9 domain-containing protein 1)
- C43H6.6 (C-type LECtin)
- C26G2.2 (Hyphal_reg_CWP domain-containing protein)
- bbs-1 (BBSome complex member BBS1)
- C03C10.5 (uncharacterized protein)
- C54G6.2 (C-CAP/cofactor C-like domain-containing protein;TBCC domain-containing protein 1)
- Y57G11B.6 (TORC_M domain-containing protein)
- Y106G6H.13 (Reverse transcriptase domain-containing protein)
- bbs-9 (Protein pthb1 homolog)
- nhr-44 (Nuclear hormone receptor family member nhr-44)
- rpi-2 (Protein XRP2)
- tkr-3 (G-protein coupled receptors family 1 profile domain-containing protein)
- tmem-231 (Transmembrane protein 231)
- mig-39 (HAT C-terminal dimerization domain-containing protein;Zinc finger BED domain-containing protein 39)
- srh-246 (Serpentine Receptor, class H)
- B0222.1 (CX domain-containing protein)
- gcy-17 (Receptor-type guanylate cyclase gcy-17)
- T05A7.6 (Protein kinase domain-containing protein)
- R01H2.8 (uncharacterized protein)
- tmem-17 (transmembrane 17 domain-containing protein)
- gcy-14 (Receptor-type guanylate cyclase gcy-14)
- F48E3.9 (Trichohyalin)
- F55E10.5 (pseudo)
- F01E11.3 (uncharacterized protein)
- mksr-2 (B9 domain-containing protein 2)
- hsp-16.2 (Heat shock protein hsp-16.2;SHSP domain-containing protein)
- C44B11.1 (Fas apoptotic inhibitory molecule 1)
- ptp-8 (TYR_PHOSPHATASE_2 domain-containing protein)
- sod-5 (Superoxide dismutase)
- H10D18.1 (Retrotransposon gag protein)
- rpi-1 (Protein rpi-1)
- cert-1 (Ceramide transfer protein)
- meic-1 (Gamma-tubulin complex component)
- daf-7 (Dauer larva development regulatory growth factor daf-7)
- scp-1 (Sterol regulatory element-binding protein cleavage-activating protein;WD_REPEATS_REGION domain-containing protein)
- tmem-107 (Transmembrane protein 107)
- rgs-3 (RGS domain-containing protein;Regulator of G-protein signaling rgs-3)
- daf-10 (Intraflagellar transport protein 122 homolog)
- T01G6.1 (DeHydrogenases, Short chain)
- dyf-13 (Intraflagellar transport protein 56 homolog)
- pqn-63 (Prion-like-(Q/N-rich)-domain-bearing protein)
- mks-3 (Meckelin)
- bbs-4 (BBSome complex member bbs-4)
- ilys-5 (lysozyme)
- nlp-67 (Neuropeptide-Like Protein)
- wdr-60 (WD Repeat protein)
- mdss-1 (Recep_L_domain domain-containing protein)
- fbxb-53 (F-box associated domain-containing protein)
- trx-1 (Thioredoxin-1)
- tbc-1 (TBC1 domain family member 23)
- nhr-3 (Nuclear hormone receptor family member nhr-3)
- F10D11.5 (PDZ domain-containing protein)
- srg-9 (Serpentine receptor class gamma-9)
- C17E4.1 (DUF7774 domain-containing protein)
- xbx-4 (DUF3719 domain-containing protein)
- F07C6.4 (Cytohesin Ubiquitin Protein Inducing domain-containing protein;FERM domain-containing protein)
- ZK973.9 (SS18 N-terminal domain-containing protein)
- cha-1 (Choline O-acetyltransferase)
- T14B1.1 (DUF4116 domain-containing protein)
- F54C1.6 (Protein-serine/threonine phosphatase)
- idpc-7 (Intrinsically Disordered Protein, class C)
- idpc-5 (Intrinsically Disordered Protein, class C)
- che-11 (WD_REPEATS_REGION domain-containing protein)
- fbxb-114 (F-box associated domain-containing protein)
- srsy-2 (G_PROTEIN_RECEP_F1_2 domain-containing protein)
- dyf-18 (Protein kinase domain-containing protein)
- F56F10.2 (F-box domain-containing protein)
- Y40B10A.9 (Lipase_GDSL domain-containing protein;Phospholipase B1, membrane-associated)
- C06E2.1 (GYF domain-containing protein)
- dyf-2 (WD repeat-containing protein dyf-2)
- C55B7.11 (Protein OSCP1)
- famh-161 (Protein fam-161)
- hsp-90 (Heat shock protein 90)
- mks-1 (MecKel-Gruber Syndrome (MKS) homolog)
- aqp-12 (AQuaPorin or aquaglyceroporin related)
- F53G12.4 (LisH domain-containing protein)
- cwp-2 (uncharacterized protein)
- dylt-2 (Tctex1 domain-containing protein 2)

Genes expressed here: enriched, WBPaper00061340; WBPaper00065841 (11):
Y102A11A.9, nhr-277, ift-81, F49H12.7, ift-74, nhr-124, gcy-13, pde-5, F38E11.6, mks-5, F47G4.5

Genes expressed here: enriched, WBPaper00061340; WBPaper00061651 (6):
- F18A11.5 (BTB domain-containing protein)
- T02G5.3 (EF-hand domain-containing protein)
- cfap-20 (Cilia- and flagella-associated protein 20)
- ensa-1 (mRNA stability protein)
- Y17D7B.10 (uncharacterized protein)
- Y41C4A.17 (ncRNA)

Genes expressed here: enriched, WBPaper00061340; WBPaper00061651; WBPaper00065841 (4):
pde-1 T06G6.3 T10E9.5 T27A10.2

Genes expressed here: enriched, WBPaper00061651; WBPaper00065841 (6):
dct-15, T11B7.2, glb-29, rap-1, ceh-23, F48G7.12

Genes expressed here: enriched, WBPaper00061651 (12):
ampd-1, B0495.9, F02D8.4, F21F3.6, F45D3.4, F46A8.13, gst-24, mxl-3, par-5, unc-132, W05H9.3, Y94H6A.10

Genes expressed here: enriched, WBPaper00065841 (28):
- C06E1.7 (Putative glycosyltransferase C06E1.7)
- C16D2.3 (uncharacterized protein)
- C38C5.1 (SAP30_Sin3_bdg domain-containing protein)
- C39B10.1 (G-protein coupled receptors family 1 profile domain-containing protein)
- chtl-1 (Choline transporter-like protein 1)
- clec-113 (PAN-3 domain-containing protein)
- E04F6.6 (uncharacterized protein)
- F19C6.5 (uncharacterized protein)
- F27C1.13 (Doublecortin domain-containing protein)
- F33E2.5 (YqaJ domain-containing protein)
- F42A8.1 (uncharacterized protein)
- F47E1.4 (Solute carrier organic anion transporter family member)
- gcy-20 (Receptor-type guanylate cyclase gcy-20)
- ins-15 (INSulin related)
- K01A12.2 (uncharacterized protein)
- kqt-3 (Potassium voltage-gated channel subfamily KQT member 1)
- M7.7 (Protein kinase domain-containing protein)
- mam-8 (MAM domain-containing protein)
- nhr-214 (Nuclear Hormone Receptor family)
- nhr-254 (Nuclear Hormone Receptor family)
- nhr-30 (Nuclear Hormone Receptor family)
- nhr-52 (Nuclear hormone receptor family member nhr-52)
- pqn-10 (Prion-like-(Q/N-rich)-domain-bearing protein)
- R08A2.2 (Serine/threonine-protein phosphatase)
- srsx-17 (G-protein coupled receptors family 1 profile domain-containing protein)
- T03D8.6 (Gamma-glutamyltransferase;Gamma-glutamyltranspeptidase 1)
- T14E8.2 (uncharacterized protein)
- ZK418.10 (NR LBD domain-containing protein)

Further genes annotated to more specific terms (3):
arr-1 hda-4 pam-1

Structure: ASER
one member of Amphid neurons, single ciliated endings, probably chemo-sensory; project into ring via commissure from ventral ganglion, make diverse synaptic connections in ring neuropil
Identifier: WBbt:0003903
Parent terms: is a lateral ganglion right neuron; is a ASE; is a head neuron; is a embryonic cell; part of amphid right sensillum
Child terms with annotated genes: amphid process (5)
